Organism: Mus musculus
Source: MSigDB 2026.2.Mm, GO biological process

Members (233):
C1qtnf3, Pdgfrb, Hcls1, Ptprj, Il1r1, Mapkap1, Mup3, Serpina12, Mydgf, F2, Klk1b4, Csf3, Tpbg, Sirt1, Il6, Erbb4, Meis3, Mertk, C1qtnf1, Vegfa, Calcr, Pld2, Stox1, Hax1, Ambra1,
Tmem100, Pdpk1, Prr5, Gsk3b, Kdr, Csf1r, Rasd2, F2rl1, Phlpp1, Rictor, Egf, Thpo, Txn1, Lama1, Tgfb2, Fgr, Gdnf, Adora3, Tcf7l2, Bag4, Vegfb, Mir494, Gcnt2, Stk3, Wnt16,
Ltk, Trem2, Mup4, Fermt2, Pik3ap1, Irs1, Mup11, Nrxn1, Mir205, Irs4, Dag1, C1qtnf12, Ube3a, Gfral, Prkd1, Ddr2, Pecam1, Tnfsf11, Nedd4, Itsn1, Lep, Vav2, Mfhas1, Irs2, Ntrk1,
Hcst, Fpr3, Tnf, Adora1, Pik3r5, Ccr7, Hpse, Irs3, Dcn, Fgfr3, C1qbp, Cx3cr1, Selp, Nkx3-1, Insr, Cdc42, Gas6, Plxnb1, Hbegf, Adtrp, Ngfr, Hgf, Agt, Igf1, Mup2,
Ins2, Src, Igfbp5, Tyro3, Ngf, Adra2b, Pros1, Cntf, Rgl2, Prkca, Itgb1, Il1b, P2rx4, Pik3ca, Tspyl5, Btbd10, Fyn, Rps6kb1, Ryk, Ptk2b, Pdgfc, Erbb2, Fshr, Rtn4, Ccl19,
Ccl21a, Il18, Axl, Angpt1, Ntrk2, Ins1, Chi3l1, Gdf15, Spry2, Ccdc88a, Sema4d, Myoc, Adam8, Igf2, Fam110c, Arfgef1, Iapp, Xbp1, Osm, Ccl5, Adra2a, Gpx1, Grm2, Cd28, Reln,
Ppard, Phb1, Mtor, Arrb2, Jak2, Osbpl8, Pink1, Tek, F2r, Ndp, Sesn2, Mup1, Pdgfb, Fn1, Rara, Epha8, Park7, Gata3, Pdgfa, Ccl21b, Cbl, Ilk, Wnt5a, Il33, Tgfbr1,
Cpne1, Fpr2, Mup5, Eng, Unc5b, Cass4, Pdgfd, Mst1r, Pik3cg, Sema3e, Mlst8, Gper1, Hnf1a, Il17a, Maz, Thbs1, Fgfr1, Fer, Extl3, Vav3, Tgfb1, Ptk2, Tbk1, Cx3cl1, Ret,
Mtdh, Erfe, Sema5a, Prr5l, Cxcl12, Ntf3, Myorg, Ep300, Nts, Akt1, Adra2c, Lin28a, Specc1l, Cd19, Nrg1, Ptpn11, Vav1, P2ry12, Fgf2, Rac1, Reg3a, Ramp3, Nox4, Agap2, Flt1,
Cat, Ddr1, Ptpn6, Tmco3, Igf1r, Itgb1bp1, Egfr, Ntrk3

Set: GOBP_POSITIVE_REGULATION_OF_PHOSPHATIDYLINOSITOL_3_KINASE_PROTEIN_KINASE_B_SIGNAL_TRANSDUCTION
positive regulation of phosphatidylinositol 3-kinase/protein kinase B signal transduction
Exact source: GO:0051897
